# MM-102

Organism: Homo sapiens
Source: Probes & Drugs

Targets (4):
- ASH2L (ASH2 like, histone lysine methyltransferase complex subunit): biochemical pActivity 6.26
- WDR5 (WD repeat domain 5): biochemical pActivity 6.26
- RBBP5 (RB binding protein 5, histone lysine methyltransferase complex subunit): biochemical pActivity 6.26
- KMT2A (lysine methyltransferase 2A): biochemical pActivity 6.26
